Relations of Homo sapiens MUC4 in curated interaction databases, through Pathway Commons

MUC4 interacts with EGFR (BioGRID) [PMID 25315821]; ERBB2 (BioGRID/HPRD) [PMID 12434309, 18381409, 25315821]; ERBB3 (BioGRID) [PMID 25315821]; ERBB4 (BioGRID) [PMID 25315821]; EZH2 (BioGRID) [PMID 27634302]; GALNT11 (HPRD) [PMID 11925450]; SUZ12 (BioGRID) [PMID 27634302].